Organism: Mus musculus
Source: DIANA-TarBase v9

Targets supported by HITS-CLIP (5):
Ccnd2 Ncoa2 Nom1 Nsd3 Taok1

microRNA: mmu-miR-7243-3p
